Category: Proteolysis general: other
Species: Caenorhabditis elegans
Database: WormCat

Genes (68):
AC3.5, anp-1, app-1, C01G10.10, C02G6.2, C08G9.2, C28G1.2, caap-1, cest-15, cest-19, cest-24, cest-26, cpd-1, D2030.2, dpf-5, dpt-1, eelo-2, egl-3, F15D4.4, F16H6.4, F16H6.7, F26E4.3, F35F10.6, F35F10.7, F53B6.5,
gcp-2.2, ges-1, gmap-3, icpp-55, K01C8.2, K07A1.3, K07A3.3, K12C11.1, lonp-2, lron-9, M04C9.1, M04C9.2, M04C9.3, map-1, map-2, nasp-1, odr-8, pid-5, ppgn-1, R12A1.3, R13H4.6, slx-1, sto-1, svh-1, T07F12.2,
T13B5.9, T22F7.3, T23G4.2, T27A8.3, try-1, try-15, try-6, try-7, try-8, ule-4, vap-2, W04E12.7, Y38C1AA.6, Y57E12AL.1, Y71H2AM.1, Y8A9A.2, ZK430.5, ZK930.6
